# MZF1 (myeloid zinc finger 1)

Organism: Homo sapiens
Source: ChEA3 tissue library, muscle
Content: genes co-expressed with the factor in samples of this tissue

Co-expressed genes (300):
LENG8, EME2, MAN2C1, GIGYF1, FAM193B, ACAP3, RTEL1-TNFRSF6B, GAK, PKD1, ZNF862, SIN3B, SPPL2B, MAPK8IP3, APBB3, TAF1C, CROCC, TTLL3, RECQL5, ZNF692, CHKB, TUBGCP6, MROH1, RP4-800G7.2, SGSM2, KMT2B,
PKD1P1, SLC35E2B, INTS3, WASH5P, ZNF276, RP11-958N24.1, SETD1B, FLYWCH1, ZNF783, SNRNP70, YJU2B, CLCN7, CIC, CDK10, ZMIZ2, ALG12, TMEM63A, LZTR1, GLI4, PI4KA, CAPN15, ABCA2, HDAC10, FHIP2B, PKD1P6,
ZSWIM8, NISCH, ATG16L2, WASH2P, ARAP1, TYK2, TRPM4, CC2D1A, LCAT, STARD3, TAOK2, MAPKBP1, PIGG, MINK1, SRCAP, PHRF1, AHSA2P, PNKP, WASH6P, ANAPC2, SRRM2, MBD6, LRCH4, ARHGEF1, CABIN1,
SFSWAP, FHIP1B, DMWD, MGRN1, ABCD4, GRAMD4, ABCB8, ARRDC1, SELENOO, ZNF767P, PILRB, NPIPA1, CICP14, ADAMTS13, UBXN11, CYP2D6, CCS, EXD3, ZFTRAF1, ADD1, CUL9, CCNL2, LTBP3, SYMPK, SYVN1,
NSUN5P1, INPP5E, CRTC1, TMEM259, SPHK2, ANKS3, SAFB2, TNS2, ZNF251, ZNF444, CSAD, PITPNM2, LAMB2, C15orf62, KMT2D, SH3GLB2, E4F1, TNRC18, PRR12, INTS1, AP2A2, EGLN2, BRD1, PLA2G6, NCOR2,
ARHGEF11, ATP13A1, PIDD1, TEPSIN, LMBR1L, FAM229A, TSC2, ATG2A, RP11-1212A22.1, SH3GL1P1, RGL4, YJEFN3, BCL9L, NUMA1, LMF1, LIME1, PCNX3, TPCN1, SAP25, BBS1, SBF1, DGKQ, GABBR1, P4HTM, DPH7,
REXO1, PIGQ, TMEM175, KAT2A, KIFC2, POLM, AC093838.4, ENTPD6, RBM6, TOP3B, ZDHHC8, MRTFA, LPIN3, SCAP, CDK9, TECPR1, FAAP100, SNAPC4, LDB1, CTBP1, FBRS, AMDHD2, STX16, EVL, GGA3,
MEGF8, ADAMTS10, STK36, EP400, CLCN6, NPIPB3, PRCD, TRIM3, AP000347.2, MICALL2, PDXK, FLCN, IFT140, ANKMY1, PPP1R37, CAPN10, EGFL8, CDK5RAP3, JMJD7-PLA2G4B, DIP2A, DCDC2B, PHLDB1, MAST3, NUCB1, STRADA,
MICAL3, LEMD2, TBCD, INO80E, IFT172, MYO15B, TMEM63B, AP3D1, ZFP41, QTRT1, USP20, OGG1, CXXC1, ZC3H4, MBD1, ACCS, SLC38A10, TECPR2, HERC2P2, GTF3C1, ABCC10, CTDSP1, LRRC14, KDM4B, DIDO1,
GOLGA6L5P, RGS11, INTS11, PPP1R12C, TRMU, ZBTB4, ASPSCR1, CDAN1, RABL2A, SLC35H1, SLC25A29, TBC1D3B, PHYKPL, ASXL1, FOXK1, PTPN23, LUC7L, MAFK, KHNYN, IRF3, CLASRP, RHOT2, HCFC1, CFAP410, CREBBP,
SCNN1D, C1orf159, DNAH1, MATCAP1, SLC5A9, CES2, PCED1A, BAZ2A, MAMDC4, MAP3K11, L3MBTL1, XRCC3, ZBTB48, ASLP1, UNKL, LY6G5B, GRIPAP1, TSSK4, NRBP2, ZNF316, TRIM66, SKIC2, COL7A1, UNK, SLC34A3,
STAG3L1, CRAMP1, SNX1, PLEC, TMEM198B, TUBG2, PTPRS, SUPT6H, MED16, PHF1, AJM1, HDAC7, ATG4B, SLC26A11, ARHGAP27, C4A, WASH7P, ZNF324, TMEM86B, KLC1, PRKRIP1, AKAP8L, ABCA7, PI4KAP2, AXIN1
